Relations of Homo sapiens ZIK1 in curated interaction databases, through Pathway Commons

ZIK1 interacts with DEK (HPRD) [PMID 8910362]; H2BC20P (IntAct/BioGRID) [PMID 30021884]; H2BC9 (IntAct/BioGRID) [PMID 30021884]; SPRED1 (IntAct) [PMID 32814053].